Organism: Danio rerio
Source: Gene Ontology annotations
Aspect: biological process
Evidence codes: IBA biological aspect of ancestor; IDA direct assay; IEA electronic annotation; IMP mutant phenotype; ISS sequence or structural similarity

Genes annotated directly (10):
- slc39a9 (solute carrier family 39 member 9): involved in, ISS
- slc30a5 (solute carrier family 30 member 5): involved in, IEA; IBA
- metap1 (methionyl aminopeptidase 1): acts upstream of or within, IMP PMID:35584702
- slc30a9 (solute carrier family 30 member 9): involved in, ISS; IBA
- slc39a5 (solute carrier family 39 member 5): acts upstream of or within, IMP PMID:33081634
- slc30a7 (solute carrier family 30 member 7): involved in, IEA; IBA
- slc39a7 (solute carrier family 39 member 7): acts upstream of or within, IMP PMID:22912764 | involved in, ISS; IBA
- slc39a14 (solute carrier family 39 member 14): involved in, ISS
- slc39a6 (solute carrier family 39 member 6): acts upstream of or within, IMP PMID:30851936
- zng1a (Zn regulated GTPase metalloprotein activator 1A): acts upstream of or within, IMP PMID:35584702 | involved in, IDA PMID:35584702

Genes annotated directly: involved in, IBA (4):
- slc39a13 (solute carrier family 39 member 13)
- slc30a10 (solute carrier family 30 member 10)
- slc30a1b (solute carrier family 30 member 1b)
- slc30a1a (solute carrier family 30 member 1a)

GO term: intracellular zinc ion homeostasis
A homeostatic process involved in the maintenance of a steady state level of zinc ions within a cell.
Identifier: GO:0006882
Synonyms: cellular zinc ion homeostasis
Parent terms: is a intracellular monoatomic cation homeostasis; is a inorganic ion homeostasis
